Organism: Homo sapiens
Source: GeneSigDB
Tissue: Liver
Study organism: Human
Platform: Custom cDNA Array
Source paper: PMID 19074895, SuppTable41

Genes (35):
- STAT5A (signal transducer and activator of transcription 5A)
- ESR1 (estrogen receptor 1)
- MAPK10 (mitogen-activated protein kinase 10)
- RXRA (retinoid X receptor alpha)
- KITLG (KIT ligand)
- ARID5A (AT-rich interaction domain 5A)
- EFNB1 (ephrin B1)
- FZD2 (frizzled class receptor 2)
- PRKAG3 (protein kinase AMP-activated non-catalytic subunit gamma 3)
- AC008810.1
- SOCS1 (suppressor of cytokine signaling 1)
- SOCS3 (suppressor of cytokine signaling 3)
- CLU (clusterin)
- CSH2 (chorionic somatomammotropin hormone 2)
- DVL2 (dishevelled segment polarity protein 2)
- MYF5 (myogenic factor 5)
- JAK3 (Janus kinase 3)
- BORCS8-MEF2B (BORCS8-MEF2B readthrough)
- FRZB (frizzled related protein)
- MYL2 (myosin light chain 2)
- CEBPB (CCAAT enhancer binding protein beta)
- NUMB (NUMB endocytic adaptor protein)
- NTF4 (neurotrophin 4)
- IL12RB2 (interleukin 12 receptor subunit beta 2)
- JUND (JunD proto-oncogene, AP-1 transcription factor subunit)
- FOXM1 (forkhead box M1)
- GRM5 (glutamate metabotropic receptor 5)
- MYOG (myogenin)
- STAT1 (signal transducer and activator of transcription 1)
- ARID4A (AT-rich interaction domain 4A)
- APLNR (apelin receptor)
- SSTR4 (somatostatin receptor 4)
- MFAP5 (microfibril associated protein 5)
- PLA2G4B (phospholipase A2 group IVB)
- ACHE (acetylcholinesterase (Yt blood group))

Signature: Liver_Sakai08_36genes
Supplemental Table 4. Biological processes for genes down-regulated in PBMCs of HCC patients * T represents tumor-infiltrating mononuclear inflammatory cells. † NT represents non–tumor-infiltrating mononuclear inflammatory cells. ‡ Cellular components predominantly expressed cellular components among 26 immune regulatory cells (T  Th cells; M  macrophage).
